TUR
Homo sapiens, Harmonizome dataset COSMIC Cell Line Gene CNV Profiles

disease: histiocytic lymphoma; neomycin resistant (Cell Line Ontology, CLO_0009447)

Set type: cell line
Association: gene-cell line associations by copy number variation of gene across cell lines
Measurement: copy number variation by microarray

High copy number (54):
CFAP161, STARD5, IL16, TMC3, CLPSL1, CLPSL2, DEF6, ZNF76, TCP11, RPL10A, PPARD, SLC26A8, SLC25A12, METAP1D, SRPK1, HAT1, RAPGEF4, RAPGEF4-AS1, CLPS, DLX1, FANCE, MAP3K20, TEAD3, DYNC1I2, CDCA7,
ANKS1A, LHFPL5, MAP3K20-AS1, PDK1, ITGA6, DLX2, OR4F6, OR4F15, SCUBE3, PLCB1, CST13P, CST8, NAPB, NXT1, GZF1, CST11, CSTL1, FKBP5, TULP1, LOC285847, MIR5690, ARMC12, LOC284788, THBD, LINC00261,
CD93, SSTR4, FOXA2, LINC00656

Low copy number (10):
MIR2467, CDC42SE2, FNIP1, HDAC4, RAPGEF6, MIR4269, OR52N5, OR51A4, OR52N1, BTNL3
